hippocampus development
Homo sapiens, Harmonizome dataset GO Biological Process Annotations 2015

The progression of the hippocampus over time from its initial formation until its mature state. (Gene Ontology, GO_0021766)

Link: http://amigo.geneontology.org/amigo/term/GO:0021766
Set type: biological process

Genes (40):
- BBS2 (Bardet-Biedl syndrome 2)
- BBS4 (Bardet-Biedl syndrome 4)
- BCAN (brevican)
- CDK5 (cyclin dependent kinase 5)
- CDK5R1 (cyclin dependent kinase 5 regulatory subunit 1)
- CDK5R2 (cyclin dependent kinase 5 regulatory subunit 2)
- CYP11A1 (cytochrome P450 family 11 subfamily A member 1)
- CYP17A1 (cytochrome P450 family 17 subfamily A member 1)
- DLX1 (distal-less homeobox 1)
- DLX2 (distal-less homeobox 2)
- EPHA5 (EPH receptor A5)
- FGF13 (fibroblast growth factor 13)
- GLI3 (GLI family zinc finger 3)
- GSK3B (glycogen synthase kinase 3 beta)
- HDAC2 (histone deacetylase 2)
- HTR5A (5-hydroxytryptamine receptor 5A)
- ID4 (inhibitor of DNA binding 4)
- KIF14 (kinesin family member 14)
- LHX5 (LIM homeobox 5)
- MAS1 (MAS1 proto-oncogene, G protein-coupled receptor)
- MKKS (MKKS centrosomal shuttling protein)
- NCOA1 (nuclear receptor coactivator 1)
- NF2 (NF2, moesin-ezrin-radixin like (MERLIN) tumor suppressor)
- NKX2-1 (NK2 homeobox 1)
- NR4A3 (nuclear receptor subfamily 4 group A member 3)
- OGDH (oxoglutarate dehydrogenase)
- PAFAH1B1 (platelet activating factor acetylhydrolase 1b regulatory subunit 1)
- PLXNA3 (plexin A3)
- PTPRS (protein tyrosine phosphatase receptor type S)
- RELN (reelin)
- SRD5A2 (steroid 5 alpha-reductase 2)
- SRF (serum response factor)
- TP73 (tumor protein p73)
- TSC1 (TSC complex subunit 1)
- UQCRQ (ubiquinol-cytochrome c reductase complex III subunit VII)
- USP9X (ubiquitin specific peptidase 9 X-linked)
- WNT3A (Wnt family member 3A)
- YWHAE (tyrosine 3-monooxygenase/tryptophan 5-monooxygenase activation protein epsilon)
- ZBTB18 (zinc finger and BTB domain containing 18)
- ZEB2 (zinc finger E-box binding homeobox 2)
